Organism: Drosophila melanogaster
Source: Alliance of Genome Resources disease annotations
Evidence codes: IEA electronic annotation

Associated genes (1):
- ck (crinkled): implicated via orthology, IEA based on MYO7A (Hsa)

Disease: autosomal dominant nonsyndromic deafness 11
An autosomal dominant nonsyndromic deafness that is characterized by postlingual onset in the first decade of life with a flat or gently downsloping audioprofiles and has material basis in mutation in the MYO7A gene on chromosome 11q13.
Identifier: DOID:0110543
Synonyms: autosomal dominant deafness 11; autosomal dominant nonsyndromic hearing loss 11; DFNA11
Parent terms: is a autosomal dominant nonsyndromic deafness
